Gene list: Pulmonic stenosis
Species: Homo sapiens
Database: Enrichr library Rare Diseases AutoRIF ARCHS4 Predictions
Set type: genes associated with a disease
Resource: https://amp.pharm.mssm.edu/geneshot/

Genes (200):
AFM CDC42BPB LRP10 FGA LAMP1 GAA GANAB C8B GLYCTK DLST TMEM63B CYP2C9 H6PD OGFR KNG1 IGF2R LASP1 PXDC1 CFHR5 ANKRD52 CYP2C8 HDLBP RRBP1 UROC1 PPP1R12C
HPR HPD NOMO1 RAB35 NFE2L1 C8A ZSWIM8 NOMO2 C1RL GAK CFHR2 MYO9B SEPTIN9 TAOK2 APOC1 NID1 IL13RA1 C4A ATXN7L3 AMBP ERF PROC MBL2 TBC1D9B SUPT6H
FGB GLUD1 CYP2E1 PPP6R2 AKT1 ORM2 NR1I2 NDST1 TFE3 GYS2 SBF1 HSD17B6 ALB SBNO2 TJP2 P4HB ALDH4A1 ASGR2 PAH SEC61A1 GRINA ZDHHC5 TGOLN2 AOX1 SLC39A14
EPHX1 SLC12A4 APOA5 SEC16B CERS2 ADIPOR2 CMTR1 ITIH3 POR C1S ARHGEF2 WDR81 ABCG8 SLCO1B1 AGXT ADH6 SLC38A10 MAT1A CHPF2 C3P1 CYP4A11 RAB5C LAMB2 CFB TDO2
UGT2B7 ACSM5 HTT C1R SMG5 TMEM127 MST1 NPLOC4 F7 ADH1B SCAF1 ANO6 ACIN1 SERPINF2 F11 UBR4 SLC4A2 SURF4 SAA4 APOH SDF4 RP5-966M1.6 SERPINA1 PC ARHGAP31
ATRN NOP9 CPB2 ITIH1 PACSIN2 TRIP12 NAGLU TGFBR2 PLXND1 SLC2A2 ITIH4 TBC1D2B MYH9 FGL1 ORM1 MOGS TPCN1 KHNYN PNPLA6 SLC39A7 ARG1 SZRD1 UGT1A4 KIF1C INPPL1
MINK1 WDR1 C6 APOC4-APOC2 PHRF1 MGAT1 SERPINC1 KDM5C ISY1-RAB43 ANAPC2 PLEKHM2 SLC22A7 MFN2 LRP1 CYP2D6 SH3PXD2A F9 C9 FURIN HAO1 F2 FTCD CFH AKR1C4 C4BPA
CLPTM1 ARHGEF11 NUCB1 PLG MGAT4B HGD ZC3H7B COL18A1 DPYS DNM2 SLC22A1 TMBIM1 UGT2B4 VTN INF2 UPF1 ADH1A ANGPTL3 MAPKAPK2 SEC16A HPX PICALM MTND4P20 SERPINA4 TLN1
